GeneRIF Biological Term Annotations
Organism: Homo sapiens
Source: Harmonizome
Statements describing functions of genes distilled from biomedical publications

kir3dl3: KIR2DL4, KIR3DL2, KIR3DL3, RUNX3
ncan: GCKR, NCAN, PNPLA3, PPP1R3B
  neurocan. Neurocan is a chondroitin sulfate proteoglycan thought to be involved in the modulation of cell adhesion and migration.[supplied by OMIM, Jul 2002] (NCBI Entrez Gene Database, 1463)
lair2: LAIR1, LAIR2
afibrinogenemia: F2, FGA, FGB, FGG
decamer: POT1, PRDX4
syringomyelia: COL1A1, VDR
zdhhc21: PECAM1, ZDHHC21
  zinc finger, DHHC-type containing 21.  (NCBI Entrez Gene Database, 340481)
hinokitiol: AR, CDK2, CDKN1B, RB1, SKP2
umuc3: NR4A1, STAT3
cobra: BRAF, CFB, F7, KRAS, MLH1, TLX3
katoiii: GPR146, INS, PRNP, WNT8B
clasp1: CLASP1, CLASP2, MAP4, PRC1, RAN
  cytoplasmic linker associated protein 1. CLASPs, such as CLASP1, are nonmotor microtubule-associated proteins that interact with CLIPs (e.g., CLIP170; MIM 179838). CLASP1 is involved in the regulation of microtubule dynamics at the kinetochore and throughout the spindle (Maiato et al., 2003 [PubMed 12837247]).[supplied by OMIM, Mar 2008] (NCBI Entrez Gene Database, 23332)
cers6: BCL2L13, CERS2, CERS6
  ceramide synthase 6.  (NCBI Entrez Gene Database, 253782)
cowpox: CXCL1, CXCL8, EIF2S1, IL6, KLRK1
  A viral infectious disease that results_in infection in rodents, cows, and humans, located_in skin, has_material_basis_in Cowpox virus, which is transmitted_by contact with an infected animal. The infection results_in_formation_of vesicopustular lesions on the hands or face. (Human Disease Ontology, DOID_8956)
khdrbs3: FBXO32, KHDRBS3, SERPINB5
  KH domain containing, RNA binding, signal transduction associated 3.  (NCBI Entrez Gene Database, 10656)
vax1: FGF12, GJA1, PAX7, VAX1, VCL
arachidonoylglycerol: ABHD12, ABHD6, MGLL
orm: ORM1, ORM2
htra3: ESR1, ESR2, HTRA1, HTRA2, HTRA3, PGR
irofulven: BRCA1, ERCC5
atg16l2: ATG16L2, TP63
  autophagy related 16-like 2 (S. cerevisiae).  (NCBI Entrez Gene Database, 89849)
mt3: MT2A, MT3, PRNP, TTR
anserine: CP, SLC15A1, SLC15A2
  A dipeptide comprising of beta-alanine and 3-methyl-L-histidine units. (Chemical Entities of Biological Interest Ontology, CHEBI_18323)
dysfibrinogenemia: FGA, FGB, FGG
  Qualitatively abnormal fibrinogen. (Human Phenotype Ontology, HP_0011901)
ifi44l: EDC4, IFI44L, MARF1
cid: APC, CTNNBIP1, DCLRE1C, GOLM1
cxxc5: COX4I2, CXXC5
  CXXC finger protein 5.  (NCBI Entrez Gene Database, 51523)
cherubism: FGFR3, NFATC1, SH3BP2, SRC, TNF, USP6
  OMIM mapping confirmed by DO. [SN]. (Human Disease Ontology, DOID_1856)
phytic: CXCL8, IL6, IL6R, MMP2, MMP9, TP53
lin7c: LIN7C, MPP7
  lin-7 homolog C (C. elegans).  (NCBI Entrez Gene Database, 55327)
